Gene set: COG-N-278
Species: Homo sapiens
Database: Enrichr library DepMap WG CRISPR Screens Broad CellLines 2019
Set type: genes whose CRISPR knockout reduces the fitness of a cancer cell line
Resource: https://depmap.org/

Genes (268):
FRG1 CHLSN GTF2F1 GTSE1 KRTAP5-9 ASF1A SUDS3 PAXIP1 CWC25 NXT1 COX11 FKRP ATG4B DUSP3 ELP4 GON4L OSBP PIGB SLC25A17 CRAMP1 MRPL37 GTF3C3 SNRPA ITGAV RNASEH2A
USE1 RMND5A CEBPA KRT17 EGLN2 MATR3 KCND3 CEP55 EMID1 SDHAF1 SRD5A3 SLC35A1 HNRNPA1L2 SLC71A1 NISCH PA2G4 NIPBL SYNGR1 TRMT6 BET1 MED27 ZNF335 LDB1 OPN4 P3H4
ATP5MC1 TAF3 TMED10 CENPP MSL1 SLC39A10 CLK2 NAA30 IHO1 PCNT CAMLG CFAP97D1 FBXL12 NPM3 WNK4 INTS12 AOC2 ZNF511 ABCG1 ATE1 PDCD6IP TBP VPS54 TRNAU1AP KRAS
MON2 SOCS3 OXA1L GPR179 EAPP ATP5PF WAPL GABPB1 DDX17 TTF1 ARSA RPP25L METTL23 GRIN2D CCDC85B BRD8 SUPT20H GOLGA6L6 PAGR1 SLC38A12 DIDO1 ELOA KNTC1 NSRP1 KDSR
HOXB3 TMEM101 PCM1 OR1E2 NT5C SMG8 CYFIP1 H2BC3 TFAP2B RHBDF1 USP17L5 CDIN1 IPO5 APC H2BC15 PLEKHN1 EFR3B TAF4 DNMT1 CTBP2 PYURF POLE3 GATA3 CEP68 EED
FANCF BEND3 ARID1B SOX10 SMIM7 TADA2B YPEL1 ALG12 VPS16 NPIPB5 PRKCA ANP32E ANKS6 NDUFC2 HMGN1 ZNF383 PSG8 PIK3CA ISL1 TAF1A TMEM167A MED24 SPICE1 MAEA POLR1G
LIN54 KMT2D BRD1 PSMD9 RAB4A PRP4K SSB PSRC1 HOMER3 RANBP3 EP300 LSM10 ZNF138 BTBD17 IRS2 MEMO1 RHOF XRCC1 EIF3J TUBD1 MDM2 PEX1 FMNL1 GPHRA ACD
SPDYE1 P3H1 ZFR VPS72 MRGPRE RASSF4 PGPEP1 DCAF6 MED31 TULP1 WSB2 NAGLU C6orf15 RPL22L1 NEUROG3 DEPDC1 MYCN RFC1 CALCB RPUSD3 C19orf67 KRTAP10-9 SPPL2C UQCC2 MT2A
GPATCH1 NDUFS1 WDR83 DHX38 EAF1 CDH5 ATP6V0D1 WHAMM CEP120 HSD11B2 HEXIM2 TADA1 CIT SLX9 TAF12 MFSD11 SPTSSA HSPB9 LIN52 C1QTNF1 CEP152 JOSD1 MINDY2 MED15 MSI2
ATP5F1A IFT140 FETUB GTF2H2 PROCA1 XRCC4 TRIM49C SOS1 KRT18 MCRS1 FZR1 DROSHA MXRA7 TEPSIN BTAF1 DIPK1A SMARCA4 TIGD1 H2BC18 RRAD METTL15 SECISBP2L KRTAP9-2 TSLIG1 PHOX2A
OR4N2 EXOC2 C2CD4D SET KXD1 SHOC2 SAMD4A DMRTA2 PCSK9 NDUFS8 SCAND1 MARCHF5 PIAS1 TTC38 VAT1 H2BC10 ZFPM1 SDF2L1
